Gene set: ethanol metabolic process
Species: Homo sapiens
Database: Harmonizome dataset GO Biological Process Annotations 2025
Description: The chemical reactions and pathways involving ethanol, CH3-CH2-OH, a colorless, water-miscible, flammable liquid produced by alcoholic fermentation. (Gene Ontology, GO_0006067)
Link: http://amigo.geneontology.org/amigo/term/GO:0006067
Set type: biological process
Association: gene-biological process associations from curated gene annotations
Measurement: association by literature curation

Genes (9):
ACSS1 ACSS2 SULT1A1 SULT1A2 SULT1A3 SULT1B1 SULT1C4 SULT1E1 SULT2A1
